Disease: craniolenticulosutural dysplasia
Species: Homo sapiens
Database: GenCC gene-disease validity submissions
Identifier: MONDO:0011911

Genes (1):
- SEC23A (SEC23 homolog A, COPII component): limited (autosomal recessive, Labcorp Genetics (formerly Invitae)) PMID:16980979 PMID:17981132; limited (unknown, Labcorp Genetics (formerly Invitae)) PMID:16980979 PMID:17981132; supportive (autosomal recessive, Orphanet) PMID:16980979; moderate (autosomal recessive, PanelApp Australia) PMID:16980978 PMID:16980979; 1 more
